Compound: Narthesterol
Species: Homo sapiens
Database: Probes & Drugs

Targets (4):
- NR1H4 (nuclear receptor subfamily 1 group H member 4): agonist; biochemical pActivity 5.5
- NR1H3 (nuclear receptor subfamily 1 group H member 3): agonist; biochemical pActivity 5.3; cellular pActivity 5.54
- RORC (RAR related orphan receptor C): biochemical pActivity 7.7; cellular pActivity 7.7
- NR1H2 (nuclear receptor subfamily 1 group H member 2): agonist; biochemical pActivity 5.52; cellular pActivity 5.57
